Organism: Homo sapiens
Source: DGIdb

Targets (4):
- TSPO (translocator protein): TdgClinicalTrial
- VDAC1 (voltage dependent anion channel 1): TdgClinicalTrial
- VDAC2 (voltage dependent anion channel 2): TdgClinicalTrial
- VDAC3 (voltage dependent anion channel 3): TdgClinicalTrial

Compound: OLESOXIME
